Organism: Homo sapiens
Source: Probes & Drugs

Targets (20):
- ALDH1A1 (aldehyde dehydrogenase 1 family member A1): biochemical pActivity 4.55
- ALPL (alkaline phosphatase, biomineralization associated): biochemical pActivity 4.35
- GAA (alpha glucosidase): biochemical pActivity 4.5
- HPGD (15-hydroxyprostaglandin dehydrogenase): biochemical pActivity 4.65
- HSD17B10 (hydroxysteroid 17-beta dehydrogenase 10): biochemical pActivity 4.6
- HTT (huntingtin): biochemical pActivity 4.95
- KDM4E (lysine demethylase 4E): biochemical pActivity 4.7
- KMT2A (lysine methyltransferase 2A): biochemical pActivity 4.6
- LMNA (lamin A/C): biochemical pActivity 5.15
- MAPT (microtubule associated protein tau): biochemical pActivity 4.9
- MEN1 (menin 1): biochemical pActivity 4.6
- NPC1 (NPC intracellular cholesterol transporter 1): biochemical pActivity 5.6
- NPSR1 (neuropeptide S receptor 1): biochemical pActivity 4.9
- POLB (DNA polymerase beta): biochemical pActivity 4.6
- RAB9A (RAB9A, member RAS oncogene family): biochemical pActivity 5.5
- RORC (RAR related orphan receptor C): biochemical pActivity 5.68
- SKA: biochemical pActivity 6.08
- SMN1 (survival of motor neuron 1, telomeric): biochemical pActivity 5.5
- TDP1 (tyrosyl-DNA phosphodiesterase 1): biochemical pActivity 4.32
- TP53 (tumor protein p53): biochemical pActivity 4.9

Compound: WAY-331450
